microRNA set: adrenal cortex formation (GO:0035802)
Species: Mus musculus
Database: miEAA, GO Annotations indirect mature

microRNAs (3):
- mmu-miR-124-3p
- mmu-miR-145b
- mmu-miR-200b-3p
